Phenotype: Upper limb hypertonia
Species: Homo sapiens
Database: Human Phenotype Ontology gene annotations
Description: Increased muscle tone observed in the arms of the affected person.
Identifier: HP:0200049
Parent terms: is a Abnormality of the musculature of the upper limbs; is a Limb hypertonia

Genes with this phenotype in their diseases (13):
- CLDN11 (claudin 11): leukodystrophy, hypomyelinating, 22 (OMIM:619328, 3/3)
- INPP4A (inositol polyphosphate-4-phosphatase type I A): neurodevelopmental disorder with growth impairment, quadriparesis, and poor or absent speech (OMIM:621354, 4/4)
- MTPAP (mitochondrial poly(A) polymerase): spastic ataxia 4 (OMIM:613672, 2/6); Autosomal recessive spastic ataxia-optic atrophy-dysarthria syndrome (ORPHA:254343, frequent)
- RBSN (rabenosyn, RAB effector): congenital myelofibrosis with anemia, neutropenia, developmental delay, and ocular abnormalities (OMIM:620939, 1/1)
- SCO2 (synthesis of cytochrome C oxidase 2): cardioencephalomyopathy, fatal infantile, due to cytochrome c oxidase deficiency 1 (OMIM:604377, 1/1)
- SEPSECS (Sep (O-phosphoserine) tRNA:Sec (selenocysteine) tRNA synthase): Pontocerebellar hypoplasia type 2 (ORPHA:2524, occasional)
- SPG7 (SPG7 matrix AAA peptidase subunit, paraplegin): hereditary spastic paraplegia 7 (OMIM:607259, 5/34)
- TSEN15 (tRNA splicing endonuclease subunit 15): Pontocerebellar hypoplasia type 2 (ORPHA:2524, occasional)
- TSEN2 (tRNA splicing endonuclease subunit 2): Pontocerebellar hypoplasia type 2 (ORPHA:2524, occasional)
- TSEN34 (tRNA splicing endonuclease subunit 34): Pontocerebellar hypoplasia type 2 (ORPHA:2524, occasional)
- TSEN54 (tRNA splicing endonuclease subunit 54): Pontocerebellar hypoplasia type 2 (ORPHA:2524, occasional)
- TUBA4A (tubulin alpha 4a): spastic ataxia 11, autosomal dominant (OMIM:621226, 1/12)
- VPS37A (VPS37A subunit of ESCRT-I): Autosomal recessive spastic paraplegia type 53 (ORPHA:319199, frequent); hereditary spastic paraplegia 53 (OMIM:614898, 6/9)
